# Abnormal Ovary Morphology (MP:0001126)

Organism: Mus musculus
Source: Enrichr library KOMP2 Mouse Phenotypes 2022
Set type: genes associated with a phenotype
Resource: https://www.mousephenotype.org/

Genes (74):
- Ch25h (cholesterol 25-hydroxylase)
- Adamtsl3 (ADAMTS-like 3)
- Slc30a4 (solute carrier family 30 (zinc transporter), member 4)
- Gabrg2 (gamma-aminobutyric acid type A receptor, subunit gamma 2)
- Rbm22 (RNA binding motif protein 22)
- Tmc7 (transmembrane channel-like gene family 7)
- Mfng (MFNG O-fucosylpeptide 3-beta-N-acetylglucosaminyltransferase)
- Spz1 (spermatogenic leucine zipper 1)
- Cnot7 (CCR4-NOT transcription complex, subunit 7)
- Xpo5 (exportin 5)
- Terb1 (telomere repeat binding bouquet formation protein 1)
- Slc2a5 (solute carrier family 2 (facilitated glucose transporter), member 5)
- Ak7 (adenylate kinase 7)
- Tph2 (tryptophan hydroxylase 2)
- Mllt10 (myeloid/lymphoid or mixed-lineage leukemia; translocated to, 10)
- Crabp1 (cellular retinoic acid binding protein I)
- Lamtor1 (late endosomal/lysosomal adaptor, MAPK and MTOR activator 1)
- Cav3 (caveolin 3)
- Gata2 (GATA binding protein 2)
- Serac1 (serine active site containing 1)
- Tyk2 (tyrosine kinase 2)
- Spata46 (spermatogenesis associated 46)
- Gls2 (glutaminase 2 (liver, mitochondrial))
- Fmo3 (flavin containing monooxygenase 3)
- Pdss1 (prenyl (solanesyl) diphosphate synthase, subunit 1)
- Kiss1r (KISS1 receptor)
- Nol3 (nucleolar protein 3 (apoptosis repressor with CARD domain))
- Pja1 (praja ring finger ubiquitin ligase 1)
- Kcnh8 (potassium voltage-gated channel, subfamily H (eag-related), member 8)
- Arhgap10 (Rho GTPase activating protein 10)
- Il17ra (interleukin 17 receptor A)
- Adnp2 (ADNP homeobox 2)
- Ddx24 (DEAD box helicase 24)
- Alas1 (aminolevulinic acid synthase 1)
- Naa10 (N(alpha)-acetyltransferase 10, NatA catalytic subunit)
- Rnase6 (ribonuclease, RNase A family, 6)
- Cep55 (centrosomal protein 55)
- Tmem74 (transmembrane protein 74)
- Pde11a (phosphodiesterase 11A)
- Entr1 (endosome associated trafficking regulator 1)
- Tmem8b (transmembrane protein 8B)
- Shank1 (SH3 and multiple ankyrin repeat domains 1)
- Gna15 (guanine nucleotide binding protein, alpha 15)
- Btbd17 (BTB domain containing 17)
- Pebp1 (phosphatidylethanolamine binding protein 1)
- Mex3b (mex3 RNA binding family member B)
- C1qtnf1 (C1q and tumor necrosis factor related protein 1)
- Slitrk2 (SLIT and NTRK-like family, member 2)
- Nnmt (nicotinamide N-methyltransferase)
- Tcf21 (transcription factor 21)
- Sec61b (SEC61 translocon subunit beta)
- Gnptab (N-acetylglucosamine-1-phosphate transferase, alpha and beta subunits)
- Adm2 (adrenomedullin 2)
- Nhlh2 (nescient helix loop helix 2)
- Efcab5 (EF-hand calcium binding domain 5)
- Clcnkb (chloride channel, voltage-sensitive Kb)
- Fsd2 (fibronectin type III and SPRY domain containing 2)
- Ppp4r3b (protein phosphatase 4 regulatory subunit 3B)
- Plcb1 (phospholipase C, beta 1)
- Unc5cl (unc-5 family C-terminal like)
- Erlin1 (ER lipid raft associated 1)
- Spred1 (sprouty protein with EVH-1 domain 1, related sequence)
- Dele1 (DAP3 binding cell death enhancer 1)
- Btg1 (BTG anti-proliferation factor 1)
- Sugp1 (SURP and G patch domain containing 1)
- Rnaseh2a (ribonuclease H2, large subunit)
- Poc5 (POC5 centriolar protein)
- Gsg1l (GSG1-like)
- Zc3h12b (zinc finger CCCH-type containing 12B)
- Esrp1 (epithelial splicing regulatory protein 1)
- Il17rc (interleukin 17 receptor C)
- Disp3 (dispatched RND transporter family member 3)
- Maf (MAF bZIP transcription factor)
- Cand1 (cullin associated and neddylation disassociated 1)
